# bile acid and bile salt transport

Organism: Rattus norvegicus
Source: Gene Ontology annotations
Aspect: biological process
Evidence codes: IBA biological aspect of ancestor; IDA direct assay; IEA electronic annotation; IEP expression pattern; IMP mutant phenotype; ISO sequence orthology; ISS sequence or structural similarity

The directed movement of bile acid and bile salts into, out of or within a cell, or between cells, by means of some agent such as a transporter or pore.

Genes annotated directly (18):
- Abcb11 (ATP binding cassette subfamily B member 11): involved in, IMP PMID:15901796; IMP PMID:16332456; IMP PMID:17082223; IDA PMID:18985798; 1 more
- Abcc2 (ATP binding cassette subfamily C member 2): involved in, ISS; ISO
- Abcc3 (ATP binding cassette subfamily C member 3): involved in, IMP PMID:10644759
- Abcc4 (ATP binding cassette subfamily C member 4): involved in, ISS; ISO
- Abcd3 (ATP binding cassette subfamily D member 3): involved in, ISS; IEA; ISO
- Arv1 (ARV1 fatty acid homeostasis modulator): acts upstream of or within, ISO
- Atp8b1 (ATPase phospholipid transporting 8B1): involved in, ISO
- Ceacam1 (CEA cell adhesion molecule 1): involved in, IDA PMID:7518458
- Hnf1a (HNF1 homeobox A): acts upstream of or within, ISO
- Nr1h4 (nuclear receptor subfamily 1, group H, member 4): involved in, IEP PMID:28827769
- Slc10a1 (solute carrier family 10 member 1): involved in, IDA PMID:1961729; IEP PMID:28827769; IBA
- Slc10a2 (solute carrier family 10 member 2): involved in, IDA PMID:8770054; IBA
- Slc10a7 (solute carrier family 10, member 7): involved in, IEA
- Slc51a (solute carrier family 51 member A): involved in, ISO
- Slc51b (SLC51 subunit beta): involved in, IEA; IBA; ISO
- Slco1a5 (solute carrier organic anion transporter family, member 1A5): involved in, IDA PMID:11093941; IBA
- Slco1b2 (solute carrier organic anion transporter family member 1B2): involved in, IDA PMID:10500057; IBA
- Slco1c1 (solute carrier organic anion transporter family, member 1c1): involved in, IDA PMID:11981753; IBA

Genes annotated directly: involved in, IBA (8):
Slc10a3, Slc10a4, Slc10a5, Slc10a6, Slco1a1, Slco1a4, Slco1a6, Slco1a8

Further genes annotated to more specific terms (3):
- Aqp8 (aquaporin 8)
- Aqp9 (aquaporin 9)
- Mip (major intrinsic protein of lens fiber)

Identifier: GO:0015721
Parent terms: is a lipid transport; is a monocarboxylic acid transport; is a organic hydroxy compound transport
Child terms with annotated genes: canalicular bile acid transport (6)
